cilium movement involved in cell motility
Gallus gallus, Gene Ontology annotations

Movement of cilia mediated by motor proteins that contributes to the movement of a cell.

Identifier: GO:0060294
Parent terms: is a cilium movement; part of cilium-dependent cell motility
Child terms with annotated genes: flagellated sperm motility (63)
Aspect: biological process
Evidence codes: IBA biological aspect of ancestor; IEA electronic annotation

Genes annotated directly (3):
- MAFIP (MAFF interacting protein (pseudogene)): involved in, IEA; IBA
- TEKT2 (tektin 2): involved in, IEA; IBA
- TEKT5 (tektin 5): involved in, IEA; IBA

Genes annotated directly: involved in, IBA (4):
- DNAH12 (dynein, axonemal, heavy chain 12)
- DNAH5L (dynein axonemal heavy chain 5-like)
- DNAH8 (dynein axonemal heavy chain 8)
- WDR63 (WD repeat domain 63)

Genes annotated directly: involved in, IEA (5):
CFAP54, GAS8, LOC107049033, TEKT1, TEKT3

Further genes annotated to more specific terms (57):
CFAP206 TCTE1 CFAP65 CEP131 ENKUR LZTFL1 DNAH3 ADCY3 CFAP68 SPMIP6 CCDC146 IQUB RIBC2 LRRC6 LRRC46 DUSP3 DRC7 MNS1 DNAAF5 NME7 ARMC2 CFAP43 DDX4 ZMYND12 SPAG8
CIMIP2C PIERCE1 CEP78 CFAP61 CFAP97D1 DZIP1 TENT5C IQCG C1HXORF59 CFAP58 CFAP107 CFAP77 CFAP161 TTC12 EFHC2 CFAP45 LRRC23 EFHB DNALI1 IFT81 DNAH1 PIH1D3 TPGS1 SPEF2 DDO
CFAP44 ATP2B4 MEIG1 TTLL1 SPACA9 TTLL5 CFAP20
